# MAPK7 (mitogen-activated protein kinase 7)

Organism: Homo sapiens
Source: KEA3, Cheng.PPI library
Content: binding partners compiled by Cheng and colleagues

Interacting proteins (21):
- ETS1 (ETS proto-oncogene 1, transcription factor)
- MEF2C (myocyte enhancer factor 2C)
- SGK1 (serum/glucocorticoid regulated kinase 1)
- YWHAB (tyrosine 3-monooxygenase/tryptophan 5-monooxygenase activation protein beta)
- PML (PML nuclear body scaffold)
- MAP2K5 (mitogen-activated protein kinase kinase 5)
- RAF1 (Raf-1 proto-oncogene, serine/threonine kinase)
- SH2D2A (SH2 domain containing 2A)
- MYC (MYC proto-oncogene, bHLH transcription factor)
- FGF21 (fibroblast growth factor 21)
- ACTN4 (actinin alpha 4)
- MEF2A (myocyte enhancer factor 2A)
- MACIR (macrophage immunometabolism regulator)
- ELK4 (ETS transcription factor ELK4)
- EGLN3 (egl-9 family hypoxia inducible factor 3)
- PTPRR (protein tyrosine phosphatase receptor type R)
- MEF2D (myocyte enhancer factor 2D)
- RXRA (retinoid X receptor alpha)
- GOLGB1 (golgin B1)
- GJA1 (gap junction protein alpha 1)
- NR1I2 (nuclear receptor subfamily 1 group I member 2)
